Organism: Caenorhabditis elegans
Source: WormEnrichr library Phenotypes WormBase 2018
Set type: genes associated with a phenotype

Genes (13):
- drh-3 (Helicase ATP-binding domain-containing protein)
- ekl-1 (Tudor domain-containing protein)
- paa-1 (putative serine/threonine-protein phosphatase PP2A regulatory subunit)
- let-92 (Serine/threonine-protein phosphatase 2A catalytic subunit)
- cdc-48.3 (ATPase family protein 2 homolog)
- air-2 (Aurora/IPL1-related protein kinase 2)
- plk-1 (Serine/threonine-protein kinase plk-1)
- csr-1 (Piwi domain-containing protein)
- ego-1 (RNA-directed RNA polymerase)
- air-1 (Aurora kinase)
- knl-1 (Outer kinetochore KNL1 complex subunit knl-1)
- rack-1 (Small ribosomal subunit protein RACK1)
- bir-1 (Chromosomal passenger complex protein bir-1)

Set: chromosome alignment variant WBPhenotype:0001584
